Organism: Homo sapiens
Source: miEAA, miRTarBase mature

microRNAs (20):
hsa-miR-103a-3p, hsa-miR-10a-5p, hsa-miR-1260b, hsa-miR-1303, hsa-miR-149-5p, hsa-miR-16-5p, hsa-miR-298, hsa-miR-3147, hsa-miR-329-5p, hsa-miR-3936, hsa-miR-423-3p, hsa-miR-4271, hsa-miR-4725-3p, hsa-miR-488-5p, hsa-miR-6077, hsa-miR-6721-5p, hsa-miR-6780b-5p, hsa-miR-6783-5p, hsa-miR-922, hsa-miR-92a-1-5p

microRNA set: HOXD13
